Organism: Mus musculus
Source: Gene Ontology annotations
Aspect: biological process
Evidence codes: IEA electronic annotation; IMP mutant phenotype; ISO sequence orthology

Genes annotated directly (3):
- Ass1 (argininosuccinate synthetase 1): involved in, ISO; IEA
- Bak1 (BCL2-antagonist/killer 1): acts upstream of or within, IMP PMID:16893972
- Lcn2 (lipocalin 2): involved in, IEA

Further genes annotated to more specific terms (1):
Cers1

GO term: response to mycotoxin
Any process that results in a change in state or activity of a cell or an organism (in terms of movement, secretion, enzyme production, gene expression, etc.) as a result of a mycotoxin stimulus. A mycotoxin is a toxic chemical substance produced by fungi.
Identifier: GO:0010046
Parent terms: is a response to toxic substance
Child terms with annotated genes: cellular response to mycotoxin (1)
